hormone binding
Canis lupus familiaris, Gene Ontology annotations

Binding to an hormone, a naturally occurring substance secreted by specialized cells that affect the metabolism or behavior of cells possessing functional receptors for the hormone. Hormones may be produced by the same, or different, cell as express the receptor.

Identifier: GO:0042562
Parent terms: is a binding
Child terms with annotated genes: androgen binding (2); peptide hormone binding (36); choriogonadotropin hormone binding (1); epidermal growth factor binding (1); epinephrine binding (6); adiponectin binding (2); thyroid hormone binding (6); estrogen binding (1); steroid hormone binding (3)
Aspect: molecular function
Evidence codes: IBA biological aspect of ancestor; IEA electronic annotation

Genes annotated directly (1):
- LOC475605: enables, IBA; IEA

Genes annotated directly: enables, IEA (11):
- ABHD2 (abhydrolase domain containing 2, acylglycerol lipase)
- CRYM (crystallin mu)
- LDLR (low density lipoprotein receptor)
- LRP2 (LDL receptor related protein 2)
- LRP4 (LDL receptor related protein 4)
- LRP8 (LDL receptor related protein 8)
- MTNR1A (melatonin receptor 1A)
- NPR2 (natriuretic peptide receptor 2)
- NPR3 (natriuretic peptide receptor 3)
- RXFP1 (relaxin family peptide receptor 1)
- VLDLR (very low density lipoprotein receptor)

Further genes annotated to more specific terms (55):
- A0A8I3MFT6
- ADCYAP1R1 (ADCYAP receptor type I)
- ADIPOR2 (adiponectin receptor 2)
- ADRA2A (adrenoceptor alpha 2A)
- ADRA2B (adrenoceptor alpha 2B)
- ADRA2C (adrenoceptor alpha 2C)
- ADRB3 (adrenoceptor beta 3)
- ALDH1A3 (aldehyde dehydrogenase 1 family member A3)
- AR (androgen receptor)
- C2CD2L (C2CD2 like)
- CALCR (calcitonin receptor)
- CCKAR (cholecystokinin A receptor)
- CCKBR (cholecystokinin B receptor)
- CDH13 (cadherin 13)
- CMKLR1 (chemerin chemokine-like receptor 1)
- CMKLR2 (chemerin chemokine-like receptor 2)
- CRHBP (corticotropin releasing hormone binding protein)
- CRHR1 (corticotropin releasing hormone receptor 1)
- CRHR2 (corticotropin releasing hormone receptor 2)
- CSF2RA (colony stimulating factor 2 receptor subunit alpha)
- CTSH (cathepsin H)
- DRD4 (dopamine receptor D4)
- EDNRB (endothelin receptor type B)
- EGFR (epidermal growth factor receptor)
- GALR2 (galanin receptor 2)
- GALR3 (galanin receptor 3)
- GCGR (glucagon receptor)
- GHR (growth hormone receptor)
- GHRHR (growth hormone releasing hormone receptor)
- GIPR (gastric inhibitory polypeptide receptor)
- GLP1R (glucagon like peptide 1 receptor)
- GLP2R (glucagon like peptide 2 receptor)
- GPER1 (G protein-coupled estrogen receptor 1)
- IL23R (interleukin 23 receptor)
- INHBA (inhibin subunit beta A)
- LEPR (leptin receptor)
- LHCGR (luteinizing hormone/choriogonadotropin receptor)
- LOC100686341 (granulocyte-macrophage colony-stimulating factor receptor subunit alpha-like)
- LOC106559928 (uncharacterized LOC106559928)
- MC3R (melanocortin 3 receptor)
- NR3C1 (nuclear receptor subfamily 3 group C member 1)
- PDE3A (phosphodiesterase 3A)
- PRLR (prolactin receptor)
- PTH1R (parathyroid hormone 1 receptor)
- PTH2R (parathyroid hormone 2 receptor)
- RAMP1 (receptor activity modifying protein 1)
- RNLS (renalase, FAD dependent amine oxidase)
- SCTR (secretin receptor)
- SHBG (sex hormone binding globulin)
- SLC40A1 (solute carrier family 40 member 1)
- SULT2B1 (sulfotransferase family 2B member 1)
- THRA (thyroid hormone receptor alpha)
- TTR (transthyretin)
- VIPR1 (vasoactive intestinal peptide receptor 1)
- VIPR2 (vasoactive intestinal peptide receptor 2)
